GO term: lipid modification
Species: Rattus norvegicus
Database: Gene Ontology annotations
Description: The covalent alteration of one or more fatty acids in a lipid, resulting in a change in the properties of the lipid.
Identifier: GO:0030258
Parent terms: is a lipid metabolic process
Child terms with annotated genes: lipid hydroxylation (5); lipid oxidation (97); lipid phosphorylation (10); phospholipid dephosphorylation (40); lipid modification by small protein conjugation (1)
Aspect: biological process
Evidence codes: IBA biological aspect of ancestor; ISO sequence orthology

Genes annotated directly (1):
- Fa2h (fatty acid 2-hydroxylase): acts upstream of or within, ISO

Genes annotated directly: involved in, IBA (6):
Lpcat3, Mboat1, Mboat2, Mboat4, Mboat7, Porcn

Further genes annotated to more specific terms (153):
Adipoq Hsd17b10 Dgkh Por Cyp4f18 Dgkq Dgkd Inpp1 Adh5 Acox2 Hadhb Blvra Abcc9 Fabp1 Bpnt2 Podn Pparg Hadh Ppard Rnf213 Dgkb Bdh2 Impa1 Ppargc1a Sacm1l
Cpt2 Mlycd Alox15 Cd36l1 Gcdh Scp2 Etfb Hacl2 Hsd17b4 Mtmr4 Acaa2 Mtmr6 Echs1 Cyp3a2 Acox3 Alox12 Inpp5a LOC134486712 Acad8 Mtmr3 Cp Dgki Fig4 Inpp5k Plpp5
Cyp2e1 Abcg2 Mtmr7 Dgke Abcd1 Cygb Cyp4a1 Etfdh Bpnt1 Ivd Plpp4 Acacb Pex7 Pip4p1 Acad11 Hadha Pex5 Dgkz Abcd3 Cpt1a Echdc1 Plppr4 Alox5 Inppl1 Acadvl
Inpp5b Eci2 Ehhadh Crot Aldh1l2 Echdc2 Plpp3 Alox12b Lep Inpp5f Decr1 Inpp4b Ocrl Plpp2 Pip4p2 Acat1 Cd36 Hao1 Hao2 Acox1 Acadl Dgka Slc27a2 Aloxe3 Adh4
Mtln Etfa Cyp3a9 Pten Eci1 Mtmr2 Mtmr1 Agk Pex2 Hacl1 Fabp3 Cyp4v3 Cyp4b1 Pex13 Abcd2 Sesn2 Crat Sgpp1 Adh7 C1qtnf9 Auh Acaa1a Ppara Mapk14 Acoxl
Alox15b Dgkg Synj1 Samd1 Inpp5j Mtm1 Plppr2 Synj2 Cpt1b Phyh Prkaa1 Plpp1 Acadsb Alox12e Plppr3 Inpp5d Acadm Inpp5e Pla2g7 Cyp1a1 Slc25a17 Ech1 Adipor1 Acads Plpp6
Ephx2 Acaa1b Impa2
